Organism: Homo sapiens
Source: LncTarD

Positively regulated targets (1):
- ELAVL1 (ELAV like RNA binding protein 1): Atherosclerosis, interact with protein, apoptosis process(+); PMID 33262333

Regulator (lncRNA or gene): MAARS
